Structure: adult antennal lobe projection neuron D adPN
Species: Drosophila melanogaster
Database: Alliance of Genome Resources curated wild-type expression
Description: Adult uniglomerular antennal lobe projection neuron from the ad (ALad1) neuroblast lineage whose dendrites mainly innervate antennal lobe glomerulus D. This is the fourth cell type to be generated post-embryonically by neuroblast ALad1 (Yu et al., 2010). There are around three of these per hemisphere, they fasciculate with the medial antennal lobe tract and they are cholinergic (Bates et al., 2020).
Identifier: FBbt:00067355
Synonyms: D adPN; D_adPN
Parent terms: is a secondary neuron; is a adult olfactory projection neuron; is a antennal lobe projection neuron to mushroom body; is a adult antennal lobe projection neuron to lateral horn; is a adult cholinergic neuron; is a adult uniglomerular antennal lobe projection neuron adPN

Genes expressed here (3):
- tup (tailup): (adult stage, immunohistochemistry) PMID:17276922
- acj6 (abnormal chemosensory jump 6): (adult stage, in situ reporter) PMID:20808769; (adult stage, immunohistochemistry) PMID:17276922
- Chi (Chip): (adult stage, immunohistochemistry) PMID:17276922
